Organism: Mus musculus
Source: Gene Ontology annotations
Aspect: biological process
Evidence codes: IMP mutant phenotype

Genes annotated directly (1):
- Jag2 (jagged 2): acts upstream of or within, IMP (occurs in epithelial cell; occurs in palatal shelf epithelium) PMID:16607638; IMP (occurs in epithelial cell; occurs in tongue epithelium) PMID:16607638

GO term: epithelial cell apoptotic process involved in palatal shelf morphogenesis
An apoptotic process in a palatal shelf epithelial cell that contributes to the shaping of the palatal shelf.
Identifier: GO:1990134
Parent terms: is a apoptotic process involved in morphogenesis; is a epithelial cell apoptotic process; part of secondary palate development
